GO term: positive regulation of matrix metallopeptidase secretion
Species: Homo sapiens
Database: Gene Ontology annotations
Description: Any process that activates or increases the frequency, rate or extent of matrix metallopeptidase secretion.
Identifier: GO:1904466
Synonyms: positive regulation of MMP secretion; up regulation of matrix metallopeptidase secretion; up regulation of MMP secretion; up-regulation of matrix metallopeptidase secretion; up-regulation of MMP secretion; upregulation of matrix metallopeptidase secretion
Parent terms: is a positive regulation of protein secretion; is a regulation of matrix metallopeptidase secretion
Regulates: positively regulates matrix metallopeptidase secretion
Aspect: biological process
Evidence codes: IDA direct assay; IGI genetic interaction; IMP mutant phenotype

Genes annotated directly (3):
- BSG (basigin (Ok blood group)): involved in, IMP PMID:11992541; IDA PMID:12553375; IMP PMID:15833850
- TLR4 (toll like receptor 4): involved in, IMP (regulates transport of MMP9; occurs in macrophage derived foam cell) PMID:21329689
- TLR2 (toll like receptor 2): involved in, IGI with RNAcentral:URS000006FDD4_9606 (occurs in synovial cell; occurs in layer of synovial tissue; occurs in knee joint; regulates transport of MMP3) PMID:28078022
